# L-arginine transmembrane export from vacuole

Organism: Candida parapsilosis CDC317
Source: Gene Ontology annotations
Aspect: biological process
Evidence codes: IEA electronic annotation

The directed movement of L-arginine out of the vacuole, across the vacuolar membrane.

Genes annotated directly (1):
- AVT4 (Avt4p): acts upstream of or within, IEA

Identifier: GO:1990818
Parent terms: is a amino acid transmembrane export from vacuole; is a L-arginine transmembrane transport
